# mmu-miR-137

Organism: Mus musculus
Source: Enrichr library TargetScan microRNA 2017
Set type: predicted targets of a microRNA
Resource: http://www.targetscan.org/

Genes (1995):
2900026A02Rik, Aak1, Abcb5, Abcc12, Abcc9, Abcd2, Abce1, Abcg4, Abcg5, Abhd10, Abhd13, Abhd2, Abhd6, Abi3bp, Abitram, Ablim1, Abtb1, Acap2, Acbd5, Ackr4, Acot13, Acrv1, Acsl6, Actn2, Acvr1,
Acvrl1, Acyp2, Adam15, Adam19, Adam23, Adamts3, Adamtsl1, Adcy1, Adcy2, Adcy9, Adcyap1r1, Add2, Adgrb3, Adgrf3, Ado, Adrb1, Aebp2, Afm, Agfg1, Agfg2, Aggf1, Ago1, Ago4, Agpat3, Ahcyl1,
Ahcyl2, Ahnak, Ahsg, Aida, Aifm2, Akap8, Akt2, Alcam, Aldh1a2, Aldh1a3, Aldh8a1, Aldob, Alg13, Alpi, Alpk3, ALPP, Amd1, Amer1, Ammecr1, Anapc13, Angpt1, Angptl2, Ank, Ankle2, Ankmy1,
Ankrd1, Ankrd12, Ankrd13a, Ankrd28, Ankrd29, Ankrd33b, Ankrd34b, Ankrd34c, Ankrd44, Ankrd52, Ano3, Ano6, Ano8, Antxr2, Ap1g1, Ap1s3, Ap3s1, APCDD1L, Api5, Aplp2, Apool, Aqp2, Aqp7, Arb2a, Arf4,
Arf6, Arfgap1, Arfgef2, Arhgap32, Arhgap44, Arhgap5, Arhgef18, Arhgef26, Arhgef37, Arhgef38, Arhgef7, Arid4b, Arl15, Armc1, Arsa, Asah1, Asb1, Asb4, Ash1l, Asph, Asxl1, Asxl2, Tat, Atat1, Atf7, Atg13,
Atg14, Atoh8, Atp10a, Atp11b, Atp13a3, Atp1b1, Atp2b2, Atp2c2, Atp5pb, Atpaf1, Atrn, Atxn1, Atxn1l, Axdnd1, Axin1, Azin1, B3galnt1, B3galnt2, B3galt2, B3galt5, B3glct, B3gnt5, B4galnt2, B4galt5, Baalc,
Bach1, Bach2, Baz1a, Baz2a, Bbx, Bcat1, Bcl11a, Bcl11b, Bcl2, Bcor, Bcorl1, Bcr, Bdnf, Bdp1, Bend3, Bend7, Bex4, Bhlhe22, Bicral, Bmp2k, Bmp3, Bmp7, Bnc2, Bnip2, Bnip3l,
Borcs5, Bpifa2, Brcc3, Brd1, Brip1, Brwd3, Bsn, Btaf1, Btbd18, C11ORF16, C11ORF54, C11ORF57, C11ORF87, C15ORF41, C16ORF45, C16ORF52, C16ORF72, C17ORF50, C18ORF25, C18ORF54, C19ORF60, C1ORF141, C1ORF21, C1ORF226, C1ORF27,
C1qtnf6, C20ORF85, C21ORF91, C2cd2, C3ORF35, C3ORF58, C5ORF38, C5ORF63, C5ORF64, C6ORF201, C6ORF47, C7ORF34, C8ORF34, C8ORF86, Ca7, Ca8, Cables2, Cacna1c, Cacna1d, Cacna1g, Cacna1h, Cacna1i, Cacng7, Cadm2, Cadps,
Cadps2, Calcb, Calcoco1, Cald1, Calm3, Caln1, Capn2, Capstert, Carf, Casp3, Cast, Cav3, Cbr4, Cbx2, Cby3, Ccbe1, Ccdc107, Ccdc167, Ccdc170, Ccdc186, Ccdc82, Ccdc85c, Ccdc90b, Ccdc93, Ccn4,
Ccng2, Ccnjl, Ccnl2, Ccny, Ccz1, CCZ1B, Cd200r1, Cd2ap, Cd3e, Cd69, Cd83, Cd8a, Cd8b1, Cd93, Cd96, Cdadc1, Cdc37l1, Cdc42, Cdc42bpa, Cdc42ep2, Cdc42ep3, Cdca7l, Cdh12, Cdh19, Cdh20,
Cdh6, Cdh8, Cdk6, Cdr2l, Cdt1, Cdv3, Cdx2, Celf2, Cend1, Cep104, Cep170, Cep44, Cep55, Cep85l, Cerk, Cers6, Cfap161, Cfap44, Cfap69, Cfl2, Chd1, Chd7, Chd9, Chga, Chic1,
Chl1, Chm, Chmp5, Chmp7, Chn2, Chordc1, Chst10, CHST6, Chst9, Clasp2, Cldn11, Cldn12, Clec16a, Clec1b, Clec3a, Clec5a, Clic4, Clic5, Clint1, Clip4, Clpx, Clxn, Cmc2, Cmtm4, Cnep1r1,
Cnga1, Cnot6l, Cnst, Cntnap2, Cobl, Coch, Cog3, Col10a1, Col11a1, Col19a1, Col4a3, Col4a5, Col5a1, Cops2, Cox10, Cox15, Cpeb3, Cped1, Cplx1, Cpne8, Cpsf6, Cpxcr1, Creb5, Crebrf, Crem,
Crkl, Crtc3, Cryga, Cryz, Csdc2, Cse1l, Csmd1, Csmd3, Csnk1g3, Cst6, Cst9, Ctbp1, Ctdsp2, Ctdspl, Ctrc, Ctrl, Ctsc, Ctsf, Cttnbp2, Cttnbp2nl, Cul3, Cul4a, Cux1, Cx3cl1, Cxadr,
Cxcl12, Cxcr6, CXORF38, Cyb5b, Cyb5r4, Cybrd1, Cyp1b1, CYP2D6, CYP3A4, CYP3A5, CYP3A7, Cyp4x1, Cysrt1, Cyyr1, Dab2ip, Dag1, Dbn1, Dcaf11, Dcaf12l2, Dcaf8, DCANP1, Dcbld2, Dcdc2a, Dclk1, Dclk2,
Dcp1a, Dcp2, Dcun1d5, Dcx, Dcxr, Ddb2, Ddhd1, Ddi1, Ddit4l, Ddr1, Ddx3x, Ddx3y, Ddx4, Ddx59, Dennd1a, Dennd1b, Dennd4b, Desi1, Desi2, Det1, Dexi, Dgcr6, DGCR6L, Dgkb, Dgkg,
Dguok, Dhtkd1, Dhx40, Dio2, Dip2c, Dipk1c, Diras2, Dis3, Disc1, Dlgap1, Dlgap2, Dmd, Dmrt2, Dmrt3, Dmxl1, Dnajb1, Dnajb12, Dnajb5, Dnajc12, Dnajc15, Dnajc4, Dnal1, Dnmt3a, Dock4, Dock7,
Dok6, Dpep1, Dpp10, Dpy19l2, Dpyd, Dpys, Dr1, Dram1, Dsc2, Dscaml1, Dse, Dsel, Dsg2, Dsp, Dstyk, Dthd1, Dtna, Dtx2, Dus2, Dusp1, Dusp10, Dusp4, Dusp5, Dusp6, Dusp8,
Dyrk2, Dzip1l, E2f6, E2f7, Eaf1, Ebag9, Echdc1, Eda, Edar, EDDM3A, Eddm3b, Edil3, Ednrb, Efcab14, Efhc2, Efna2, Efna3, Efr3a, Egr2, Ehbp1l1, Eif1, Eif2ak1, EIF2S3, Eif3j1, Eif4g2,
Elavl3, Elfn2, Elmod2, Elmod3, Elovl1, Elovl2, Elovl7, Emcn, Eml3, Eml6, En2, Enho, Enkur, Enpep, Enpp6, Entpd7, Hlf, Epb41, Epb41l5, Epc2, Epha3, Epha4, Epha5, Epha7, Epha8,
Ephb3, Eps8, Erbb4, Erbin, Erg, Ergic3, Ermn, Errfi1, Esrp1, Esrra, Esrrg, Etfb, Etv1, Exog, Exph5, Extl1, Eya4, Ezh2, F11, F2rl2, Fam117b, Fam135b, Fam161b, Fam167a, Fam169a,
Fam170a, Fam20c, Fam216b, Fam221b, Fam222b, Fam3c, Fam76b, Fam78a, Fam81a, Fam98a, Fasl, Fastkd3, Fat3, Faxc, Fbn2, Fbrs, Fbxl5, Fbxl7, Fbxo32, Fbxo33, Fbxo41, Fbxw7, Fcer1a, Fcrl5, Fcrla,
Fdx2, Fgd4, Fgf11, Fgf12, Fgf5, Fgf7, Fgf9, Fgg, Fgl2, Fhip2b, Fhl3, Filip1, Fkbp1a, Fkbp4, Flg2, Fli1, Flnc, Flrt2, Flt1, Flvcr2, Fmnl2, Fmo2, Fmr1, Fnbp1l, Fnbp4,
Fndc5, Fnip1, Foxc1, Foxn3, Foxp2, Frem1, Frmpd4, Frs2, Fry, Fryl, Fsd1l, Fstl1, Fthl17e, Ftsj1, Fuca1, Fundc1, Furin, Fut9, Fxyd6, Rufy3, Fzd3, Fzd5, G2e3, G6pdx, Gabbr2,
Gabra1, Gabra4, Gabrb2, Gabrg2, Gadd45a, Gal3st3, Galnt1, Galnt18, Galnt4, Gapvd1, Gata5, Gca, Gcc2, Gclc, Gclm, Gcsh, Gdap2, Gde1, Gdf6, Gemin8, Gfod1, Gfpt1, Gfra1, Gid8, Gigyf1,
Gin1, Gipc1, Gipc3, Git2, Gja3, Gjb3, Gjc1, Gk5, Glcci1, Glce, Glis2, Glrb, Glrx, Glrx3, Gls, Gltp, Glyctk, Gm2a, Gmnc, Gnat1, Gnb1l, Gne, Gnpda2, Golga3, Golga7,
Gopc, Gorasp2, Gosr2, Gp5, Gpam, Gpatch8, Gpbp1l1, Gpcpd1, Gpihbp1, Gpr137b, Gpr137c, Gpr158, Gpr17, Gpr180, Gpr26, Gpr83, Gpr85, Gpr88, Gprc5a, Gprin3, Gramd1c, Gramd2a, Gramd2b, Gramd4, Grb7,
Greb1, Grem1, Grhl1, Grhl2, Gria1, Gria4, Grik3, Grin2a, Grip1, Grk6, Grm2, Grm5, Grm7, Gsk3b, Gsta3, Gsta5, Gstt2, GSTT2B, Gtpbp10, Gucy1a1, Gucy1a2, Gulp1, Gxylt1, Gypa, H1f10,
H3f3b, Hace1, Hand1, Hars2, Haus2, Hcn2, Hcn3, Hcrt, Hdx, Hectd2, Hemk1, Hepacam2, Herpud2, Hey2, Hhla1, Hic1, Hif1an, Hilpda, Hip1r, Hipk2, Hk3, Hmbox1, Hmcn1, Hmga2, Hmgcll1,
Hmgn2-ps1, Hmgn3, Hnrnpa3, Hnrnpdl, Hnrnpk, Hnrnpu, Hook1, Hoxa3, Hoxc4, Hoxc8, Hoxd10, Hps1, Hpse, Hs6st1, Hsd3b2, Hsdl2, Hspa12a, Hspa9, HTN3, Htr2a, Htr2c, Htr5a, Htt, Hycc1, Hycc2,
Ibtk, Icos, Idh1, IFNA21, Ift20, Igf1, Igfbp4, Igfbp5, Iglon5, Ikbip, Ikbkb, Ikbke, Ikzf1, Ikzf3, Ikzf4, Il17a, Il18rap, Il19, Il1rap, Il2rb, Impa2, Inafm1, Ing2, Inpp5a, Insig1,
Insl5, Insr, Ints2, Ipo8, Iqgap1, Irs1, Irs2, Isg15, Ism2, Itga5, Itga9, Itgav, Itln1, ITLN2, Itprid2, Itpripl2, Jade1, Jade2, Jag1, Jakmip3, Jam3, Jazf1, Jdp2, Jmy, Kalrn,
Kank4, Kat2b, Kat6b, Kbtbd13, Kbtbd6, Kcna1, Kcna2, Kcnb2, Kcnc1, Kcnd1, Kcnd2, Kcng3, Kcnj3, Kcnmb2, Kcnq5, Kctd12, Kctd20, Kctd21, Kctd4, Kctd8, Kdelr2, Kdm1a, Kdm2a, Kdm4a, Kdm5b,
Kdm6a, Kdm7a, Khdc4, KIAA0754, KIAA0895, KIAA1147, Kif14, Kif20b, Kif3b, Kirrel2, Kiss1, Kit, Kitl, Klf1, Klf11, Klf12, Klf13, Klf15, Klf2, Klf3, Klf4, Klhl10, Klhl15, Klhl17, Klhl28,
Klhl3, Klhl31, Klhl5, KLLN, Kmo, Kmt2a, Kmt5b, Kncn, Kpna1, Kpna4, Kras, Krt1, Krt14, Krt15, Krt35, Krt72, Krt80, Krt83, Krtap19-3, Krtap5-4, Ksr2, Lage3, Lair1, Lamc1, Lamp2,
Laptm5, Large1, Larp4, Lats2, Lbh, Lbx1, Lca5, Lce1m, LCE2D, Lcor, Lcorl, Lcp2, Ldah, Ldlrad3, Ldlrad4, Ldoc1, Lemd3, Lep, Lepr, Lgalsl, Lgi3, Lgr4, Lhfpl2, Lig4, Limch1,
Limd1, Lin54, Lin7c, Lix1, Lmbr1l, Lmtk2, Lnx2, Lonrf3, Lpp, Lrat, Lratd1, Lrba, Lrp12, Lrp6, Lrrc10b, Lrrc20, Lrrc59, Lrrn1, Lrrn3, Ltn1, Lurap1l, Luzp1, Luzp2, Lyrm9, Lzts3,
Mab21l1, Macc1, Maf, Mafk, MAGEC1, Maml1, Man2a1, Man2c1, Map2k4, Map3k1, Map3k13, Map3k14, Map3k8, Map4, Map4k2, Map7d3, Mapk10, Mapk4, Mapkapk2, Marchf3, Marchf7, Marchf9, Mark1, Mark3, Masp1,
Mast3, Mast4, Mastl, Max, Mbd2, Mbd4, Mbd6, Mblac1, Mbnl2, Mbnl3, Mboat2, Mbtps2, Mcoln2, Mcts1, Med14, Mef2a, Megf10, Megf11, Megf9, Mettl9, Mfsd8, Mgat5b, Mgll, Mgrn1, Mia3,
Mib1, Mical3, Micu3, Mid2, Mien1, Mier1, Mier3, Cblif, Miga1, Mims1, Mims2, Minar1, Mitf, Mlc1, Mlec, Mlip, Mmaa, Mmp12, Mme, Mmp16, Mmp8, Morc3, Morc4, Mpc1, Mpped2, Mprip,
Mrgbp, Mrpl18, Mrpl22, Mrpl30, Mrpl58, Ms4a12, Msantd2, MSANTD3-TMEFF1, Msi1, Msn, Msrb3, Mta3, Mtap, Mtdh, Mtf1, Mtm1, Mtmr12, Mtmr4, Mtmr7, Mtpap, Mtpn, Mtr, Mtus1, Mtus2, Muc15,
Muc5b, Mxd1, Mxra7, Mybpc3, Myf5, Myh3, Myo1b, Myo1c, Myo1d, Myo5b, Myo7b, Myot, Myoz2, Mysm1, Myt1l, N4bp2l1, Naa15, Naa20, Naa25, Naa38, Naa50, Nab1, Nab2, Nabp1, Nacc2,
Naga, Nagpa, Naif1, Nanos1, Nat8l, Natd1, Nbea, Nbeal2, Ncam1, Ncam2, Ncf2, Nck1, Nck2, Nckap5, Ncln, Ncoa1, Ncoa2, Ncoa3, Ndfip1, Ndst1, Neb, Nebl, Necab3, Necap1, Nefh,
Nefl, Negr1, Nek1, Nek11, Neto1, Neurod1, Neurod2, Neurod4, Neurog1, Nf1, Nfasc, Nfatc1, Nfe2l2, Nfia, Nfib, Nfix, Nfkb1, Nfxl1, Nfyc, Nherf2, Nhs, Nipal1, Nipal3, Nipbl, Nkain1,
Nkd1, Nkpd1, Nle1, Nmnat3, Nmt2, Notch1, Nova1, Npc1, Nr2c2, Nr3c1, Nr3c2, Nr4a3, Nrep, Nrg2, Nrg3, Nrk, Nrp1, Nrxn1, Nrxn3, Nsf, Nt5dc2, Nthl1, Nucks1, Nudcd3, Nudt9,
Nxph2, Nxt2, Odad3, Ogdhl, Ola1, Onecut2, Opn5, Or12d2, Osbp2, Osbpl3, Osbpl6, Osbpl8, Oser1, Osgepl1, Otc, Otos, Otud3, Otud4, Otud7b, Otulin, Oxr1, Oxsr1, P2rx7, P3h3, Padi2,
Padi4, Pafah1b2, Pah, Paip1, Paip2b, Pak2, Pakap, Pank1, Panx2, Papolg, Pag1, Pappa, Pappa2, Papss2, Paqr3, Paqr5, Pard3, Pard3b, Parp2, Parp8, Parva, Patj, Pax9, Paxbp1, Pcdh10, Pcdh9,
Pcgf5, Pclo, Pcsk1, Pcsk5, Pdap1, Pdcd6, Pde10a, Pde1b, Pde4a, Pde4d, Pde7a, Pdgfd, Pdgfra, Pdlim1, Pdlim3, Pdlim5, Pds5a, Pds5b, Pdzd2, Pear1, Peli3, Pepd, Pex13, Pex2, Pex3,
Pex5l, Pfkfb4, Pgam2, Pgd, Ggt1, Pgm2, Pgm2l1, Pgp, Pgr, Phc3, Phf20, Phf3, Phlpp2, Phtf2, Phyhipl, Pi15, Pias2, Piezo2, Pigm, Pik3cg, Pik3r3, Pip4k2c, Pip4p2, Pip5kl1, Pitpna,
Pitpnm2, Pkd2l1, Pkhd1, Pkn2, Pkp1, Pla2g15, Plag1, Plcb1, Plekha5, Plekhg7-ps1, Plekhh1, Plekhm1, Plekho2, Plk2, Plk4, Plp1, Pls1, Plxna2, Plxna3, Plxnb2, Pnkd, POC1B-GALNT4, Polr2c, Polr3a, Popdc2,
Ppara, Ppargc1a, Ppargc1b, Ppcs, Ppic, Ppif, Ppm1e, Ppp1cb, Ppp1cc, Ppp1r14b, Ppp1r16b, Ppp1r37, Ppp1r7, Ppp1r9a, Ppp2r5c, Ppp5c, Ppp6c, Pradc1, Prdm1, Prdm16, Prdm9, Prdx5, Prickle1, Prickle2, Prkaa1,
Prkab1, Prkab2, Prkacb, Prkar2b, Prkcb, Prkd3, Prmt6, Prmt9, Prpf38a, Prpf38b, Prpf40a, Prr16, Prr27, Prr5l, Prrt4, Prtg, Psd2, Psd4, Psmc6, Ptbp1, Ptdss1, Pter, Ptger3, Ptgfrn, Ptn,
Ptp4a1, Ptp4a3, Ptpmt1, Ptpn14, Ptpn2, Ptpn22, Ptpn3, Ptpn5, Ptprb, Ptprd, Ptpro, Ptprq, Purb, Pus3, Pwwp2a, Pxn, Qki, Qser1, Rab11b, Rab11fip3, Rab35, Rab39b, Rab3ip, Rab8a, Rab9b,
Rac1, Rad51b, Ralgapb, Ralgps1, Ralgps2, Ranbp17, Ranbp2, Ranbp9, Rap2c, Rapgef5, Rapgef6, Rasa3, Rassf8, Raver2, Rb1, Rbak, Rbbp6, Rbm12, RBM23, Rbm24, Rbm27, Rbm41, Rbm44, Rbm47, Rbms2,
Rbms3, Rc3h1, Rcan2, Rcc2, Rcn3, Rcor2, Rcor3, Reck, Reep3, Rell2, Repin1, Retreg3, Rftn1, Rfx7, Rgs5, Rgs6, Rgs7bp, Rhag, Rhbdl3, Rhobtb1, Ric1, Ric3, Ric8b, Rictor, Rigi,
Rilp, Rimkla, Rimklb, Rims2, Rims3, Rims4, Rlim, Rmdn1, Rmdn2, Rmnd5a, Rnase13, RNASEH1P1, Rnaseh2c, Rnf138, Rnf141, Zfp36, Rnf150, Rnf157, Rnf180, Rnf185, Rnf25, Rnf38, Rnf39, Rnf4, Rnf44, Robo2,
Rora, Rpain, Rpgrip1l, Rpl13, Rpl15, Rpl28, Rpl37a, Rps13, Rps6ka3, Rps6ka6, Rps6kb1, Rragd, Rreb1, Rrm2b, Rrn3, Rrp1b, Rs1, Rsbn1, Rsu1, Rtl3, Rufy1, Runx2, Rwdd4a, Ryr2, Ryr3,
Sall2, Samd12, Samd13, Samd5, Samtor, Sar1b, Sars1, Sash1, Sash3, Satb2, Sbk1, Sbno1, Scaf8, Scamp1, Scarb1, Scarb2, Scgb1a1, Scn1a, Scn1b, Scn2b, Scn7a, Scrt1, Scrt2, Sdc1, Sdr39u1,
Sec14l2, Sec14l5, Sec24a, Sec31b, Sec63, Secisbp2l, Seh1l, Sel1l, Sel1l3, Sele, Selenoi, Sema3a, Sema3b, Sema3d, Sema3e, Sema5a, Septin3, Septin6, Serp1, SERPINA4, Serpina5, Serpinf1, Sestd1, Setbp1, Setd7,
Setx, Aig1, Sez6l2, Sfmbt2, Sft2d3, Sfxn2, Sfxn5, Sgcd, Sgcg, Sgk1, Sgms2, Sgpl1, Sgpp1, Sgpp2, Sgtb, Sh2b3, Sh3bp5, Sh3pxd2b, Sh3tc2, Shank2, Shc1, Shc3, Shisa3, Shisa9, Shisal1,
Shroom2, Shroom4, Sik1, Sik2, Sipa1l2, Sipa1l3, Sirt1, Sirt5, Ski, Slain1, Slc12a2, Slc12a4, Slc12a5, Slc12a6, Slc16a12, Slc16a14, Slc16a6, Slc16a9, Slc17a4, Slc17a6, Slc17a8, Slc19a2, Slc1a1, Slc1a2, Slc1a5,
Slc22a15, Slc22a23, Slc24a2, Slc24a3, Slc24a4, Slc25a18, Slc25a31, Slc25a5, Slc26a7, Slc30a4, Slc35a1, Slc35a2, Slc35a4, Slc35a5, Slc35b3, Slc35c1, Slc35e2, SLC35E2B, Slc35f2, Slc36a2, Slc37a1, Nat2, Slc38a12, Slc38a2, Slc39a5,
Slc41a1, Slc43a2, Slc44a1, Slc45a3, Slc46a3, Slc4a7, Slc5a3, SLC5A4, Slc67a1, Slc6a1, Slc6a14, Slc6a15, Slc6a17, Slc6a6, Slc6a8, Slc6a9, Slc7a6, Slc7a8, Slc8a1, Slc9a1, Slc9a4, Slc9d1, Slx4, Smarca5, Smc1a,
Smc6, Smchd1, Smim15, Smpdl3a, Smurf1, Snap91, Snapc1, SNHG28, Snn, Snrk, Snrnp48, Snx13, Snx14, Snx18, Snx25, Snx29, Snx5, Socs4, Socs6, Sorl1, Sos1, Sox11, Sox5, Sox6, Sox9,
Sp1, Spag1, Spag16, Spata16, Spata18, Spatc1l, Spcs3, Specc1l, Spef2, Spesp1, Sphk2, Spock2, Spout1, Spred1, Spred2, Sprr2g, Sprtn, Spry3, Sptbn4, Sptlc1, Spty2d1, Src, Srgap3, Srpk1, Srpk2,
Srpra, Srsf1, Srsf10, Srsf6, Ss18, Ssbp3, Ssr1, Ssx2ip, St13, St18, St3gal3, St6gal2, Stac, Stard4, Stc1, Steap2, Stk11, Stk16, Stk17b, Stk3, Stk35, Stk38, Stk38l, Stk39, Stk40,
Strbp, Strip2, Strn, Stum, Stx17, Stx1b, Stx8, Stxbp5, Stxbp5l, Styx, Suco, Sulf1, Suv39h2, Sv2a, Svil, Swt1, Syn2, Syncrip, Syndig1, Synj1, Synpo, Synpo2, Syt1, Syt9, Szrd1,
T, Tab3, Tada2b, Taf12, Taf15, Taf7l, Tafa5, Tal2, Taok1, Tardbp, Tas1r1, Tbc1d1, Tbc1d12, Tbc1d19, Tbc1d24, Tbc1d30, Tbl1xr1, Tbx15, Tbx18, Tbx3, Tcap, Tceal8, Tcf12, Tcf4, Tdrd7,
Tead1, Tef, Tenm1, Tent4a, Tet1, Tfap2a, Tfap2c, Tfec, Tgfbr2, Thap6, Them4, Thnsl1, Thpo, Thrb, Thsd7a, Ticam2, Tifab, Timm10b, Tiparp, Tjp1, Tjp2, Tlcd4, Tle4, Tlr1, Tm4sf20,
Tm7sf3, Tm9sf3, Tmcc3, Tmed5, TMED7-TICAM2, Tmeff1, Tmem100, Tmem106b, Tmem121b, Tmem127, Tmem132b, Tmem154, Tmem170b, Tmem184a, Tmem202, Tmem218, Tmem225, Tmem229a, Tmem229b, Tmem240, Tmem33, Tmem50b, Tmem87b, Tmf1, Tmod2,
Tmpo, Tmtc4, Tnik, Tnk1, Tnks, Tnnt2, Tnpo1, Tnrc6b, Tns4, Tnxb, Top1, Topors, Tor1aip2, Tox3, Lcp1, TP63, Tpbg, Tpcn1, Tpd52, Tpr, Traf1, Traf3, Traf4, Tram2, Trat1,
Trdmt1, Trdn, Trerf1, Trib1, Trib2, Trim2, Trim23, Trim3, Trim33, Trim36, Trim67, Trip11, Trmt6, Trmt9b, Trp53rkb, Trpc3, Trpm7, Trps1, Trpv1, Trub1, Tsc22d2, Tsc22d4, Tshz2, Tslp, Tsn,
Tsnax, Tspan2, Tspan33, Tssk6, Ttc28, TTC30A, Ttc33, Ttc4, Ttc9, Tub, Tuft1, Tvp23b, TVP23C, Twist1, Txndc16, Txndc17, Tyw5, Uba6, Ube2a, Ube2f, Ube2g1, Ube2g2, Ube2h, Ube2k, Ube2ql1,
Ube2w, Ube2z, Ube3c, Ube4a, Ubn2, Ubqln4, Ubxn2a, Ugp2, Uhrf1, Ulk2, Unc5c, Unc79, Upf2, Upp1, Upp2, Urb2, Usf2, Ush1g, Usp24, Usp28, Usp30, Usp36, Usp46, Usp53, Usp9y,
Uty, Uvrag, Vamp7, Vamp8, Vars1, Vash2, Vax1, Vcpip1, Vegfc, Vezf1, Vgll3, Vipr1, Vma21, Vnn1, Vps13c, Vps45, Vps52, Vsir, Vwa5b2, Wbp1l, Wdfy1, Wdr20, Wdr72, Wdsub1, Whamm,
Wif1, Wipf2, Wnt16, Wnt2, Wnt7a, Wsb1, Wwc1, Wwp2, Xcl1, Xkr4, Xkr7, Xpo4, Xrra1, Ybx1, Yipf6, Ythdc1, Ythdf3, Zbtb18, Zbtb21, Zbtb24, Zbtb34, Zbtb38, Zbtb4, Zbtb41, Zbtb43,
Zbtb44, Zbtb47, Zbtb7a, Zbtb7b, Zc3h11a, Zc3h12b, Zc3h12c, Zc3h3, Zc3h6, Zc3hav1, Zcchc2, Zcchc24, Zdhhc1, Zdhhc21, Zdhhc3, Zdhhc5, Zdhhc9, Zeb2, Zfat, Zfp112, Zfp143, Zfp148, Zfp217, Zfp260, Zfp276,
Zfp277, Zfp280d, Zfp322a, Zfp326, Zfp346, Zfp36l2, Zfp385a, Zfp385b, Zfp516, Zfp523, Zfp532, Zfp618, Zfp652, Zfp654, Zfp664, Zfp704, Zfp710, Zfp770, Zfp787, Zfp804a, Zfp91, Zfpm2, Zfyve16, Zhx1, Zic1,
Zmat4, Zmiz2, Zmym2, Zmym5, Zmynd11, ZNF264, ZNF275, ZNF558, ZNF606, ZNF660, Zpld1, Zranb2, Zscan20, Zscan29, Zscan30, Zzef1
